# Fcd Iib

Organism: Homo sapiens
Source: Harmonizome dataset DisGeNET Gene-Disease Associations
Set type: disease
Association: gene-disease associations curated from genetic association studies
Measurement: genetic association by data aggregation from genome-wide association and other genetic association studies

Genes (15):
MUC1 TESC TSC1 SLC12A3 THEM4 CDK1 CD34 LILRB2 BMP4 TSC2 TBR1 MLYCD FOXP1 AIF1 PTEN

Link: https://www.disgenet.org/browser/0/1/0/C4479709
